Set: Lateral element
Species: Homo sapiens
Database: Enrichr library Jensen COMPARTMENTS
Set type: proteins located in a subcellular compartment
Resource: http://compartments.jensenlab.org/

Genes (11):
BLM, BRCA1, BRCA2, INCENP, KASH5, RAD21L1, RAD51, REC8, SMC1B, SMC3, SYCP2
